microRNA set: Ly6d
Species: Mus musculus
Database: miEAA, NPInter mature

microRNAs (7):
mmu-miR-299a-3p mmu-miR-673-3p mmu-miR-702-3p mmu-miR-693-3p mmu-miR-763 mmu-miR-337-3p mmu-miR-141-3p
